collagen V binding
Sus scrofa, Gene Ontology annotations

Binding to a type V collagen trimer.

Identifier: GO:0070052
Parent terms: is a collagen binding
Aspect: molecular function
Evidence codes: IBA biological aspect of ancestor; IEA electronic annotation

Genes annotated directly (2):
- ECM2 (extracellular matrix protein 2): enables, IBA; IEA
- THBS1 (thrombospondin 1): enables, IEA
